Quinidine Action Pathway
Mus musculus, SMPDB, Enrichment Map gene sets

Identifier: SMP0000323
Note: members projected from human orthologs

Genes (40):
Abcc8 Abcc9 Adrb1 Atp1a1 Atp1a2 Atp1a3 Atp1b1 Atp1b2 Atp1b3 Atp2a2 Cacna1c Cacna1g Cacna1h Cacna2d2 Cacnb1 Chrm2 Dlg1 Hcn4 Kcna5 Kcnd3 Kcne1 Kcne2 Kcnh2 Kcnj11 Kcnj2
Kcnj3 Kcnj4 Kcnj5 Kcnj8 Kcnk1 Kcnq1 Prkaca Prkar1a Ryr2 Scn5a Slc8a1 Snta1 Sntb1 Sntb2 Tpm2
